Organism: Gallus gallus
Source: Gene Ontology annotations
Aspect: biological process
Evidence codes: IBA biological aspect of ancestor; IEA electronic annotation; IEP expression pattern; NAS non-traceable author statement

Genes annotated directly (6):
- EPHA4 (EPH receptor A4): involved in, NAS PMID:14516678
- PPP2R3A (protein phosphatase 2 regulatory subunit B''alpha): involved in, IBA
- PTN (pleiotrophin): involved in, IEP PMID:19526365
- TBX18 (T-box transcription factor 18): involved in, IBA
- TBXT (T-box transcription factor T): involved in, IBA
- TGFB2 (transforming growth factor beta 2): involved in, IEP PMID:15828015

Genes annotated directly: involved in, IEA (10):
- A0A8V0XX09
- CRB2 (crumbs 2, cell polarity complex component)
- DLL1 (delta like canonical Notch ligand 1)
- FOXB1 (forkhead box B1)
- NKX3-1 (NK3 homeobox 1)
- PLXNA2 (plexin A2)
- RIPPLY2 (ripply transcriptional repressor 2)
- SEMA3C (semaphorin 3C)
- TAF10 (TATA-box binding protein associated factor 10)
- TCAP (titin-cap)

Further genes annotated to more specific terms (4):
MESP2 COBL MESP1 FN1

GO term: somitogenesis
The formation of mesodermal clusters that are arranged segmentally along the anterior posterior axis of an embryo.
Identifier: GO:0001756
Synonyms: formation of mesodermal clusters
Parent terms: is a anterior/posterior pattern specification; is a segmentation; is a anatomical structure formation involved in morphogenesis; part of chordate embryonic development; part of somite development
Child terms with annotated genes: somite specification (1); somite rostral/caudal axis specification (3); axis elongation involved in somitogenesis (1)
